Organism: Homo sapiens
Source: Harmonizome dataset NURSA Protein-Protein Interactions
Set type: interacting protein
Association: protein-protein associations by co-occurrence of proteins in complexes recovered using IP-MS
Measurement: protein complex by immuno-precipitation followed by mass spectrometry

Genes (1):
UBQLN4

Gene set: IPO7
importin 7. The importin-alpha/beta complex and the GTPase Ran mediate nuclear import of proteins with a classical nuclear localization signal. The protein encoded by this gene is a member of a class of approximately 20 potential Ran targets that share a sequence motif related to the Ran-binding site of importin-beta. Similar to importin-beta, this protein prevents the activation of Ran's GTPase by RanGAP1 and inhibits nucleotide exchange on RanGTP, and also binds directly to nuclear pore complexes where it competes for binding sites with importin-beta and transportin. This protein has a Ran-dependent transport cycle and it can cross the nuclear envelope rapidly and in both directions. At least four importin beta-like transport receptors, namely importin beta itself, transportin, RanBP5 and RanBP7, directly bind and import ribosomal proteins. [provided by RefSeq, Jul 2008] (NCBI Entrez Gene Database, 10527)
Link: http://www.ncbi.nlm.nih.gov/gene/10527
